Kinase: ROCK2 (Rho associated coiled-coil containing protein kinase 2)
Species: Homo sapiens
Database: KEA3, NetworKIN library
Content: substrates predicted by NetworKIN

Predicted substrates (79):
AKAP3, AKAP4, ARHGEF1, ARHGEF12, BNC2, BRCA2, CALD1, CD44, CDH5, CEP55, CNN1, DES, DPYSL2, ETV5, EZR, FOS, GNA13, GNAQ, KIF20A, LIMK1, MAP2K4, MAPK1, MAPK3, MBP, MBTPS1,
MLC1, MPP1, MSN, MYH10, MYH9, MYL11, MYL12A, MYL12B, MYL2, MYL7, MYL9, MYOCD, NFKBIA, NOS3, NPM1, NUDC, NUP188, PARD6A, PDCD10, PDE5A, PIKFYVE, PIP4K2A, PIP4K2B, PIP4K2C, PIP5K1A,
PIP5K1B, PIP5K1C, PLEKHG6, PLK1, PPP1CB, PPP1CC, PPP1R12A, PPP1R14A, PPP1R14B, PRKCZ, PTEN, PXN, RAB29, RHOA, RHOB, RND3, ROCK2, RTKN, RTN4, S1PR1, SH3GL2, SLC9A1, SLC9A3, SRF, SSH1,
STK16, TECR, USP16, ZNF516
